Organism: Homo sapiens
Source: Comparative Toxicogenomics Database

Marker or mechanism genes (8):
- F10 (coagulation factor X): PMID 62897
- F2 (coagulation factor II, thrombin): PMID 17721328
- F5 (coagulation factor V): PMID 17721328
- GGCX (gamma-glutamyl carboxylase): PMID 19141161
- GNAQ (G protein subunit alpha q): PMID 9296496
- HMOX1 (heme oxygenase 1): PMID 9884342
- SERPINC1 (serpin family C member 1): PMID 62897
- VKORC1 (vitamin K epoxide reductase complex subunit 1): PMID 19141161

Disease: Blood Coagulation Disorders
Identifier: MESH:D001778
